Phenotype: cold hypersensitive
Species: Caenorhabditis elegans
Database: WormBase phenotype annotations
Description: Animals respond more severely to cold than control animals subjected to the same cold conditions.
Identifier: WBPhenotype:0002360
Parent terms: is a organism temperature response variant

Genes whose perturbation gives this phenotype (6):
- fat-5 (Delta(9)-fatty-acid desaturase fat-5): (allele) WBPaper00040208
- fat-6 (Delta(9)-fatty-acid desaturase fat-6): (allele) WBPaper00040208
- fat-7 (Delta(9)-fatty-acid desaturase fat-7): (allele) WBPaper00040208
- paqr-2 (Adiponectin receptor protein): (allele) WBPaper00046830
- rle-1 (Regulation of longevity by E3 ubiquitin-protein ligase): (allele) WBPaper00064293
- W06D12.8 (ncRNA): (allele) WBPaper00040208
